GO term: transferrin receptor activity
Species: Canis lupus familiaris
Database: Gene Ontology annotations
Description: Combining selectively with transferrin, and delivering transferrin into the cell via endocytosis. Transferrin is a major iron carrier protein in vertebrates.
Identifier: GO:0004998
Parent terms: is a cargo receptor activity
Aspect: molecular function
Evidence codes: IBA biological aspect of ancestor; IEA electronic annotation; ISS sequence or structural similarity

Genes annotated directly (2):
- TFR2 (transferrin receptor 2): enables, IEA; IBA
- TFRC (transferrin receptor): enables, IEA; ISS; IBA
